Organism: Macaca mulatta
Source: Gene Ontology annotations
Aspect: biological process
Evidence codes: IBA biological aspect of ancestor; IEA electronic annotation

Genes annotated directly (4):
- DLL1 (delta like canonical Notch ligand 1): involved in, IEA
- HIF1AN (hypoxia inducible factor 1 subunit alpha inhibitor): involved in, IBA
- NRP1 (neuropilin 1): involved in, IBA
- TMEM204 (transmembrane protein 204): involved in, IBA

Further genes annotated to more specific terms (12):
DAB2IP, EMILIN1, EPN2, GRB10, HGS, MMRN2, MT3, NEDD4, PRKCB, PRKD2, PTPN1, ROBO1

GO term: regulation of vascular endothelial growth factor receptor signaling pathway
Any process that modulates the frequency, rate or extent of vascular endothelial growth factor receptor signaling pathway activity.
Identifier: GO:0030947
Synonyms: regulation of vascular endothelial growth factor receptor signalling pathway; regulation of VEGF receptor signaling pathway; regulation of VEGF receptor signalling pathway
Parent terms: is a regulation of signal transduction; is a regulation of cellular response to growth factor stimulus
Regulates: regulates vascular endothelial growth factor receptor signaling pathway
Child terms with annotated genes: negative regulation of vascular endothelial growth factor receptor signaling pathway (7); positive regulation of vascular endothelial growth factor receptor signaling pathway (5)
